Organism: Homo sapiens
Source: miEAA, GO Annotations indirect mature

microRNAs (32):
hsa-miR-1182, hsa-miR-1207-5p, hsa-miR-1226-3p, hsa-miR-1255a, hsa-miR-1255b-5p, hsa-miR-1266-5p, hsa-miR-138-5p, hsa-miR-143-3p, hsa-miR-181a-5p, hsa-miR-193b-3p, hsa-miR-197-3p, hsa-miR-3064-5p, hsa-miR-3161, hsa-miR-335-5p, hsa-miR-346, hsa-miR-3605-5p, hsa-miR-3620-3p, hsa-miR-3682-3p, hsa-miR-422a, hsa-miR-4323, hsa-miR-4712-3p, hsa-miR-4733-3p, hsa-miR-4758-3p, hsa-miR-4770, hsa-miR-498-5p,
hsa-miR-512-5p, hsa-miR-532-5p, hsa-miR-6088, hsa-miR-6740-3p, hsa-miR-6760-3p, hsa-miR-6776-3p, hsa-miR-7112-3p

microRNA set: telomerase catalytic core complex (GO:0000333)
